microRNA set: NFKBIE
Species: Homo sapiens
Database: miEAA, NPInter mature

microRNAs (10):
hsa-miR-24-2-5p, hsa-miR-2355-5p, hsa-miR-3154, hsa-miR-548x-3p, hsa-miR-223-3p, hsa-miR-3148, hsa-miR-935, hsa-miR-517-5p, hsa-miR-593-3p, hsa-miR-136-3p
